GO term: phosphatidylglycerol catabolic process
Species: Gallus gallus
Database: Gene Ontology annotations
Description: The chemical reactions and pathways resulting in the breakdown of phosphatidylglycerols, any of a class of glycerophospholipids in which the phosphatidyl group is esterified to the hydroxyl group of glycerol.
Identifier: GO:0034478
Synonyms: phosphatidylglycerol breakdown; phosphatidylglycerol catabolism; phosphatidylglycerol degradation
Parent terms: is a phosphatidylglycerol metabolic process; is a glycerophospholipid catabolic process
Aspect: biological process
Evidence codes: IEA electronic annotation

Genes annotated directly (1):
- PLA2G4A (phospholipase A2 group IVA): involved in, IEA
